# structural constituent of postsynapse

Organism: Rattus norvegicus
Source: Gene Ontology annotations
Aspect: molecular function
Evidence codes: EXP inferred from experiment; IDA direct assay; IMP mutant phenotype; ISO sequence orthology

The action of a molecule that contributes to the structural integrity of a postsynapse.

Genes annotated directly (4):
- Actn1 (actinin, alpha 1): enables, ISO
- Dnm3 (dynamin 3): enables, IDA (occurs in glutamatergic synapse; occurs in hippocampal formation) PMID:17880892; IMP (occurs in glutamatergic synapse; occurs in hippocampal formation) PMID:17880892
- Homer1 (homer scaffold protein 1): enables, IDA (occurs in glutamatergic synapse; occurs in hippocampal formation) PMID:17880892; IMP (occurs in glutamatergic synapse; occurs in hippocampal formation) PMID:17880892
- Septin7 (septin 7): enables, EXP (occurs in glutamatergic synapse; occurs in hippocampal formation) PMID:28065648; IDA (occurs in glutamatergic synapse; occurs in hippocampal formation) PMID:28065648; IMP (occurs in glutamatergic synapse; occurs in hippocampal formation) PMID:28065648

Further genes annotated to more specific terms (27):
- Actb (actin, beta)
- Actbl2 (actin, beta-like 2)
- Actg1 (actin, gamma 1)
- Actg1l1 (actin, gamma 1 like 1)
- Actn2 (actinin alpha 2)
- Actn4 (actinin alpha 4)
- Camk2b (calcium/calmodulin-dependent protein kinase II beta)
- Ctnnd2 (catenin delta 2)
- Dbnl (drebrin-like)
- Dlg1 (discs large MAGUK scaffold protein 1)
- Dlg2 (discs large MAGUK scaffold protein 2)
- Dlg3 (discs large MAGUK scaffold protein 3)
- Dlg4 (discs large MAGUK scaffold protein 4)
- Dlgap1 (DLG associated protein 1)
- Git1 (GIT ArfGAP 1)
- Ina (internexin neuronal intermediate filament protein, alpha)
- LOC102552318 (actin-like)
- Magi2 (membrane associated guanylate kinase, WW and PDZ domain containing 2)
- Mpp2 (MAGUK p55 scaffold protein 2)
- Nefh (neurofilament heavy chain)
- Nefl (neurofilament light chain)
- Ppfia2 (PPFI scaffold protein A2)
- Rapsn (receptor-associated protein of the synapse)
- Shank1 (SH3 and multiple ankyrin repeat domains 1)
- Shank2 (SH3 and multiple ankyrin repeat domains 2)
- Shank3 (SH3 and multiple ankyrin repeat domains 3)
- Tanc2 (tetratricopeptide repeat, ankyrin repeat and coiled-coil containing 2)

Identifier: GO:0099186
Parent terms: is a structural constituent of synapse
Child terms with annotated genes: structural constituent of postsynaptic specialization (15); structural constituent of postsynaptic actin cytoskeleton (9); structural constituent of postsynaptic intermediate filament cytoskeleton (3)
